Set: Defense Response to Gram-negative Bacterium (GO:0050829)
Species: Homo sapiens
Database: Enrichr library GO Biological Process 2026
Set type: genes annotated to a Gene Ontology biological process
Resource: http://www.geneontology.org/

Genes (88):
ADGRB1, ADM, APP, AQP1, AZU1, B2M, BPI, CALCA, CAMP, CHGA, CST11, CTSG, DAO, DCD, DEFA1, DEFA3, DEFA4, DEFA5, DEFA6, DEFB1, DEFB103A, DEFB104A, DEFB106A, DEFB107A, DEFB114,
DEFB118, DEFB119, DEFB126, DEFB127, DEFB128, DEFB132, DEFB136, DEFB4A, DMBT1, DROSHA, ELANE, F2, FCN2, GALP, GSDMB, GSDMD, H2BC11, H2BC12, HAMP, HMGB2, IL12B, IL23A, IL23R, IL6, IL6R,
IRGM, LALBA, LBP, LCE3A, LCE3B, LCE3C, LTF, LYPD8, LYZ, MPEG1, MR1, NOD1, NOS2, NPY, OPTN, PRB3, PYCARD, RARRES2, RNASE2, RNASE3, RNASE6, RNASE7, RNASE8, ROMO1, RPL30,
RPS19, SELP, SERPINE1, SLC11A1, TAC1, TLR4, TLR9, TNFRSF14, TREM1, TREM2, TSLP, UMOD, VIP
